hexose transmembrane transport
Xenopus laevis, Gene Ontology annotations

The process in which hexose is transported across a membrane. Hexoses are aldoses with a chain of six carbon atoms in the molecule.

Identifier: GO:0008645
Parent terms: is a monosaccharide transmembrane transport
Child terms with annotated genes: fructose transmembrane transport (1); hexose import across plasma membrane (2); D-glucose transmembrane transport (3)
Aspect: biological process
Evidence codes: IEA electronic annotation

Genes annotated directly (1):
- slc2a12.L (solute carrier family 2 (facilitated glucose transporter), member 12 L homeolog): acts upstream of or within, IEA

Further genes annotated to more specific terms (4):
- slc45a1.L (solute carrier family 45 member 1 L homeolog)
- slc5a2.L (solute carrier family 5 (sodium/glucose cotransporter), member 2 L homeolog)
- slc60a2.S (solute carrier family 60 member 2 S homeolog)
- slc2a7.L (solute carrier family 2 member 7 L homeolog)
